Organism: Homo sapiens
Source: Harmonizome dataset ENCODE Transcription Factor Targets (part 1 of 2)
Set type: transcription factor
Association: target gene-transcription factor associations by binding of transcription factor near transcription start site of gene
Measurement: transcription factor DNA-binding by ChIP-seq

Genes (4409):
KANSL2, RB1CC1, ACSS3, HIP1R, BRAP, CASQ1, GDPD1, HSD17B10, KLHL30, FPGS, TBPL1, GNG5, ACKR3, CFAP20, PLEKHF1, FOSL2, EIF1AX, ACTN4, ARIH2, PATJ, SLC38A1, THRAP3, RB1, HAUS8, R3HDML,
BAZ2A, SMURF1, TNNT2, DOK1, MRFAP1, TFEB, TRUB2, RBM15B, KLHL21, CTSD, ARMCX3, CNN2, VPS26A, NCOA5, PPP1R14D, MTNAP1, TEAD2, F8A1, PI4KB, LMAN2, FOXS1, RNASEK, MIX23, RFXAP, NUDT3,
PDE1A, WDR76, TENT5A, TMEM42, LMBRD1, GLIPR2, RCOR3, PRKAR2B, GID4, PUM1, ZNF706, TMTC4, ACTN3, SART3, LRRC26, PKP4, SNORA2B, DIAPH1, TEAD4, SERPINE2, NARF, PTS, SEC61A2, B3GALT4, PPP1R13L,
TTC12, CHAC1, ASB2, SNHG12, FER, CPA1, CADM1, CLEC2D, SCARB2, PPP3CA, KDM6B, SMC6, NKIRAS2, PAXX, HMG20B, WHAMM, MIR675, TOX4, PLD2, AR, MAZ, UBQLN1, PDLIM1, UBE2Z, BICC1,
PLEKHG2, H1-8, EDA2R, PDE3B, NR2F6, GSR, SERBP1, MIGA2, SYNCRIP, SYNJ2, APBB1, MAS1, AFG1L, PHLDA1, MRTFA, PICK1, RREB1, MAMSTR, PALD1, UROD, PHF5A, RORC, DDAH2, ZNF367, UPF3A,
NSMAF, PMP22, SMIM11, SNRNP40, INPP5E, PALMD, FGD4, KPNA1, FAM222A, HNRNPU, SMG5, FANK1, GEN1, SLC35B4, LRRFIP2, ZNF148, RAB5C, AP1AR, OST4, SMAD5, LZTS2, PTPN6, TMEM60, CHTOP, HARBI1,
MCOLN1, FAM13A, SLC38A12, DBNDD2, DUOX1, KRTAP4-2, PRADC1, CHMP4B, CNTN5, SSPN, ABI2, HJV, INHA, C6orf47, MTFR1L, ITPKC, SEMA3D, RHOJ, PLAAT3, RAB3D, METTL21A, RHOU, TOR2A, DNTT, RMRP,
PAQR7, ENPP4, ASCC3, FASN, TRIM62, GOLGA5, GADD45A, THPO, DPH7, STT3B, SSH2, SRP9, SLC17A5, PKNOX1, CAPN1, CRELD2, LDLRAD4, LRP6, HTR2B, TMEM154, KCNJ11, VPREB1, SNORD55, IL40, IRAK1BP1,
KIF23, VSIG10, ATG4C, E2F4, MON2, RAF1, LRP8, FAXC, TAB1, CCDC88A, CDK5, RAD50, TM7SF3, RFC4, SMOC2, TAB2, IQCH, MRE11, RAMP1, C1QL3, LEFTY1, BRWD1, TRIM13, PLXNB3, GRAMD4,
TTC27, NOTUM, IER2, RILP, SMOC1, ARHGAP22, NRBP1, TIMP2, LGI4, XPNPEP3, ARMCX6, TGFB2, ANKRD13A, C6orf89, ZCCHC17, TGIF2, TMEM38A, FUT2, ENDOD1, PDCD6IP, KHDC4, CAPN3, PHYHD1, LAMTOR1, THBD,
EVL, SLC16A12, G2E3, CCDC38, CLCNKA, QSOX2, ARB2A, MYADM, MPP3, NUDT4, EIF4B, HIBADH, P2RY2, TIGD2, COX8BP, SDE2, DNASE1L1, MIR34A, MAP3K2, ASB16, ATP10D, PCDHGC3, RANBP2, SLC25A40, CAMKV,
FXR1, SOX9, CASS4, VAT1, POLM, NUPR2, DDIT4, PBX4, MYOF, SGSM2, TRAM1, VCPIP1, TRIB1, RUFY2, DVL3, ATP1B2, OSGIN2, TMEM165, KBTBD11, MINK1, CRAT, CALM3, GOLGA4, OCEL1, NCK2,
MAF, ZBTB25, SNRPA1, ZNF474, FBXL17, THAP4, SLC25A16, TXNDC9, SUN2, ADIPOR1, WFDC1, MORF4L2, BOLA3, GATA2, PCNX3, MRPS18A, TUBB2B, DDX50, NUP54, CIMAP1C, USP4, PNCK, CRTC3, GOLPH3L, EMC9,
BCL6B, ZBED4, TMPPE, NBAS, SUSD6, STOX1, SBF2, CABLES1, FLRT3, MET, CLPSL2, SANBR, E2F8, BBC3, ZFP91, PANK2, ASCL5, SMIM14, RAD51C, EIF3G, TOMM34, STK32C, SAR1B, CDKN2C, SRSF9,
PCBP2, NGF, AHNAK, KIAA2013, ARHGEF37, ELOVL1, SSBP1, DENND5A, TUT7, KHNYN, DNAJB5, NUDT15, BMPR2, CXXC1, VWA8, TPD52L1, INSR, AAGAB, EXOC3L1, NRM, NR1D1, CA8, TRAF1, DGKZ, THBS1,
ACO2, CDK13, ANKRD46, GRIK5, INPPL1, PLIN2, ASB5, AASDH, FOXO3, MDM2, DES, CREBBP, PLXNA3, FAM124B, VAC14, CA2, ANGPT1, CUEDC1, SEPTIN3, PYGO2, GPR37L1, HEXIM1, FBXO45, CHIC2, SCD5,
SP2, HMOX1, HKDC1, RIC1, TMEM268, SLC34A1, TRIM35, TSPYL5, SF1, FHL3, MRPL34, RAB3IP, C2CD4C, ZDHHC3, MTMR12, SMYD1, LURAP1L, SPTY2D1, PLCL1, DMRT3, INTS1, UGDH, TMC6, NIBAN3, ETV6,
H1-0, SNORD87, KALRN, KIF26B, GPR180, FAU, LEMD2, NTAQ1, ATP11B, TAF5L, SMAGP, CASQ2, RASGRP2, SLC25A35, CASP3, SPC24, VPS36, POLR1D, AACS, POLR1HASP, PDPN, WNT10A, TOX2, PARD3, ATM,
FSCN2, ECPAS, ENKUR, AKTIP, ADGRL1, IPPK, ABHD14A, UBE2G1, WHRN, IRF2BP2, PIGT, POGLUT3, CCDC92, ATP13A3, UAP1L1, GOT1, AGL, GSS, RABL2A, SEH1L, LAMA2, SH3GLB1, XPNPEP2, ST3GAL2, SBK1,
PYCR3, SULF1, GRK4, TRIM8, LRRC20, MAN1C1, ZNF655, EIF4ENIF1, SERPINB9, SMPX, PINK1, TGFBR1, MTFMT, CBFA2T3, TRABD, MTARC2, KIF13A, MINDY2, TMEM200A, GOLGA7, HECTD4, KLHL27, B4GALT2, RAB24, MAMDC2,
ROGDI, MED9, MTTP, ZNF703, AMOTL2, PABPN1, PRMT1, GGNBP2, BIN1, MAP1LC3B, MMP15, RMI2, PRC1, TENT4B, CTBP1, TET3, SERPINE1, CNNM4, SLC5A3, HERC3, GATA3, IL25, ACSL4, SUPT5H, EXTL3,
CCDC47, ZBTB1, ETF1, GLRX, ARHGEF9, PURB, GLT8D2, ALPK3, TMEM126A, C10orf105, REEP5, CTRB1, CHGB, TMEM9, DUSP2, SRL, BORCS6, ABTB2, CCNC, WASF2, ERG28, NSFL1C, TM9SF3, MBOAT2, ALCAM,
SNORD38A, TMEM140, M6PR, E2F2, ALG12, IRF1, PLK3, CSNK1A1, EEF2K, LGALS7, IFT38, DOC2A, NFKBIA, THAP6, SNX32, CNOT6L, TRAF3IP2, KREMEN2, VPS51, GRIN2D, KCNQ4, MGST3, PTGFRN, PLIN4, ADAMTS7,
MIR219A1, GCLM, RNU11, MAP7D1, SLC26A2, SERF1A, CPT1A, PPFIBP1, GDF15, STMN1, TMED2, CHRNA1, LNPEP, UTS2R, KLK11, MAP3K9, PVALB, ATP6V1F, RIPOR2, MIR24-2, TRIM46, USP21, MRGPRE, SCYL3, WDR43,
ASXL1, TTC13, ESRRA, MIEF1, KRTAP5-4, RABGGTA, MEX3B, HDIP1, TRAPPC1, LLGL1, RHBDF1, RANBP6, SLF2, CARNS1, TGFBR2, PTGDS, CREBZF, UBA5, ALPL, SMIM13, SRPK3, ZNF664, GALE, DCAF1, KRAS,
PIP4P2, MOSPD1, AIP, PALM, TARDBP, NFKB1, SERTAD4, DVL1, GPX4, COMMD2, CHRNB1, TRIM16, NIPSNAP2, SIGLEC15, CSPG5, VSIR, GABPB1, ODC1, RABEP2, PAXIP1, LRRC17, UCN2, SPTBN1, NOL9, MLH1,
CASTOR2, TBX19, SLC9A9, PLEKHA2, LRIG2, MYO6, PSPN, SLC35E4, PHLDB2, TSEN54, SLC4A3, SERTAD2, SC5D, MIR3960, CDC40, DNAJC10, PDE7A, MAPK8, ZNF496, LIMK1, SLC25A18, STAT3, UBE2F, PCSK7, C6orf62,
SLC31A2, MIR190B, EEIG2, RBM39, PEA15, F3, AHR, SLC17A4, IQSEC1, EHMT1, CMPK1, MMS19, LAYN, RABGEF1, ZFHX2, MRPL9, TMEM25, PRELID1, ANO6, GLIS3, DOCK9, ACTR5, PIKFYVE, NCEH1, MYB,
CFAP97D1, BAIAP2, SLC25A39, TEDC1, SNX1, PCYOX1, DCAF10, CPAP, CBLN3, GALNT2, SH2B2, CYSTM1, FBXO6, ATG3, MS4A10, PIERCE2, PIK3R1, ZNF639, FAM149B1, CCDC141, RNF13, C9orf78, GBE1, MILR1, TXLNA,
SSNA1, SRSF6, RBP1, SLC12A6, LTB4R2, NDRG1, CCSER2, KLF6, NADK, CDK15, KCTD7, CCDC88C, TPT1, ZNF251, VPS9D1, DBNDD1, TSHZ1, NTN4, ADAMTSL5, ECE2, ARMC8, MEA1, ALG3, TMEM240, SFXN5,
MRPL45, TBC1D20, ACOT11, ZMAT1, CAMK2N2, GRAMD1A, SYNPO, CEMIP2, ANXA4, NHS, WSB2, ACAT1, TRIM72, EMC8, GATM, MAP3K14, C9orf72, NAB1, CLN6, IRF2BPL, ANAPC13, SLC35G1, CRYBA4, RNF6, OGN,
DOT1L, SETD2, MITD1, HSD3B7, MPC2, SAPCD2, NDUFAF3, RNF216, ARID1A, PRDM1, BIN3, DGCR8, NLK, DACT3, TTLL7, STXBP5, WDR47, DRC11, PDLIM4, TTC32, RCN2, CLMB, LOC100652824, SEPSECS, MIR1224,
PISD, DYRK1A, TPST2, STAT1, PRKAR1A, CLCN3, BCL7B, MPDU1, UBAC1, CUTA, RAC3, ANO10, PCMTD1, MIR22HG, MYBPC2, MAP3K4, AMDHD1, TRIM54, COL7A1, SLC25A34, PDS5A, CCDC121, EIF3I, TMEM64, TP53INP1,
LRRC28, RNF7, ZBTB48, ERP29, CEP104, SF3B3, ERF, CASZ1, TSPAN32, CDK9, DUSP6, ODAD4, SPRYD4, SCAF8, RNF141, CXXC5, SLC13A2, MIR491, SLC25A24, FDX1, RASSF3, PPP1R10, TMEM175, MACO1, IRAG1,
CABLES2, UBE2J1, PPP4R3A, GM2A, STBD1, ERICH1, PROSER1, KDM4B, DCAF6, TMEFF1, DHRS7, ARHGAP28, MYOCD, DNMBP, U2AF1, PLAGL2, PRKAA1, TRIM63, SNCG, NUMB, RNF8, NECTIN1, CDC42EP3, RAPGEF1, SYCE2,
TFRC, DCPH1, MEX3D, IDO1, TSC22D4, RPS20, MGLL, C9orf85, BRCA2, CDC25C, ACAP2, PBXIP1, TMEM132A, SPIRE2, GNPNAT1, STK11, DENND4A, INPP5K, PTEN, RASA2, MYL11, COP1, UGGT1, NDUFS2, IMPDH1,
PITX3, APC, WTAP, MIA2, BACH2, ARAP2, ADAP1, LACTB2, NHERF2, LINGO1, CAMKK2, PALS2, PHOSPHO1, STARD3NL, CIZ1, AK5, A4GALT, XPO6, PIP4K2B, PAICS, CD151, RND2, RING1, CDC16, BTBD1,
FHIP1B, LGR5, HAGH, TMEM102, BOK, CCDC107, KLHL22, FAM111A, DENND3, MARCHF2, IGF1, NR1D2, DENND1B, NUP107, TMEM221, ENO1, NFE2L1, BPTF, CCDC148, ABLIM2, GLRX3, BANP, SH3GL1, ACP4, AKT1,
CIB1, PRPF40B, KPNA3, MAEA, TRAPPC11, HM13, PET117, SNX24, HRCT1, DAAM1, MFSD11, RCAN1, ADRB2, ATP6V0B, PABPC1, PLAG1, BHLHE41, DDX47, ATP6V1H, MYO10, RAPGEF3, PPM1F, PKN2, POLK, RAB11FIP5,
PLCXD2, NDUFB6, AVL9, TAF4, LYAR, STAM2, XPA, BTG1, ISL1, ZSWIM6, SPINK4, F2R, RIN3, DSTYK, TMEM37, RAB11FIP1, ZNF777, ERGIC3, GPR146, PEX13, VPS18, DHX30, IMMT, JMJD8, VAPA,
ZFP36, SLC35A5, YAF2, TBC1D8, ITGB6, TMEM160, SLC1A5, OSBPL9, CDH15, SMG9, MRPS16, SEMA6B, ADGRG3, SLC23A2, CALM1, TARBP2, C21orf91, METTL26, DCLRE1A, TMEM38B, NID2, KLF10, YPEL5, G0S2, RNA45S5,
ATP6V1A, MAFG, TLK1, DCLRE1C, NEDD4L, IL13RA1, ZSCAN10, ADGRG1, MSTO1, PREB, IQCB1, TPM2, NABP1, CPA4, SPTAN1, PFKP, PLXNB1, LINS1, ZNF398, SCRN1, COQ10B, EGLN1, DBF4, HOXC9, HRK,
RUNDC3A, FECH, SRR, DENND1A, FANCM, PDIA3, CNTROB, TGFB3, CECR2, EMP1, LIMD2, RTN3, DOP1B, EIF4EBP1, RRAS2, DIPK2A, ASIC4, FIGN, CHCHD5, SNTA1, SYNPO2, SYPL1, YPEL2, EIF2D, CACNB1,
BCCIP, SEMA4D, FARP1, TSPYL4, F2RL1, DYNLL1, POLR1H, ZBTB7A, ITGA4, TMEM191C, RAPGEF2, BTF3L4, DENR, NES, ZBTB34, ANP32A, CLYBL, LNX2, LTB, CSRNP1, LRRN1, RPA1, PCBP1, ART5, SPTB,
FLII, PRIMPOL, DDX59, NEURL1, CRCT1, ARX, IL6, USF1, DOC2B, GRIN1, PALM2AKAP2, SH3BGR, DNMT3B, DRAP1, HHIPL1, ATG13, KIFC1, GOT2, PRELID3A, LPAR1, TRPM4, CLIP3, DRG2, DCP1B, RHPN1,
FNDC5, PRKAG3, RNPS1, HNRNPH3, LYNX1, CORO7, ADGRE5, PWWP2B, KIZ, LARP1B, FAM13B, TRMT10A, UQCC6, FOSL1, ZNF292, CCPG1, PACS2, PDK2, ART1, FSD2, ZBTB18, SLC60A2, FGF7, RASIP1, NEK8,
MTRES1, SPRY4, BICD1, ITPR3, MCRS1, DUSP5, DUSP22, SMIM5, ATP1A1, MXRA7, PXN, GADD45GIP1, FOXO6, RASA3, ACTG1, LARP4B, DDR1, KIAA0408, AFTPH, SSBP3, FAM168B, RPUSD2, SRD5A3, TAAR9, PSMD11,
GPR132, TGIF1, MIR203A, C17orf75, KDM2A, FZD3, TOR3A, PRMT6, SPSB1, RBM24, POU3F1, ABCB6, SSBP2, KRTAP4-1, CDK17, PUS10, KLRB1, OTOS, PPP3CB, ZMYM4, CYREN, EYA4, CSTF1, CNN3, UGP2,
TAS1R1, ATP1B1, RNPEPL1, DNAJC7, SERINC2, HINT1, CMPK2, AGPAT3, SH3BGRL3, ARHGAP23, DNAAF2, BAHD1, TMEM198B, TSN, BRPF1, TMEM135, UEVLD, TWF1, ARL5C, PRPF19, MRPL38, FANCF, TBC1D10B, VEGFA, PRDX3,
SBNO1, RNF214, SNX12, CLPTM1L, FAM20A, GSPT1, C20orf173, TENT4A, COPS6, TACC3, AMZ2, RNASEL, DST, PSMD4, UBIAD1, BCAR1, VARS1, VPS45, LYSMD3, MAPK14, NRON, SCRIB, ATPAF1, RPS6KA2, FOXJ3,
PER3, NIBAN2, PITPNM1, CCNT2, KIF5B, ZRSR2, SMIM7, OSBPL5, MIR19A, MYO9A, NCS1, LRRC8C, COL16A1, SOD1, AKAP11, ZNF276, PRKAB2, SERF2, NSMCE1, EFCAB8, SCAMP2, PPARGC1B, NHERF1, ATF3, TSPAN33,
WDR41, CDKL5, NUPR1, GAR1, RIMOC1, IGSF3, ANKRD10, HSPA8, S100A2, LRRN2, B4GALNT1, CSGALNACT2, ATP9B, TFAP4, GALNT11, IL6R, TMCO6, YWHAE, RNF19A, KIAA0930, RPS6KB2, VPS54, PRR29, SLTM, BMP2K,
UQCC2, SYT14, PLSCR4, LARGE1, GLUD1, CCDC6, CTH, ITGA6, CHFR, PCLO, SENP8, SCN4A, NAP1L3, PGS1, ERGIC1, SPSB2, PTGR2, PIH1D2, PPIL4, RMDN1, SMARCA5, PADI4, CIAO2A, FAM220A, ANAPC5,
CBFB, DNAJC1, UBL5, RUFY1, UBTF, RPUSD4, PRUNE1, MEGF8, CANX, XKR6, STRADB, SAMTOR, ACTR3, RGS13, APPL1, ACBD3, CHUK, INTS9, SBK2, SNRPA, KIAA0232, LRRC27, RDH10, MARCHF5, SNORD83B,
GHR, CPSF4L, KLHL26, PRSS33, EIF4E, PDZD7, LYST, GNAT2, RIPOR1, FCGRT, BRD3, SIKE1, TMCC3, PKD2L2, AMD1P2, TMEM184B, DNM3OS, UBLCP1, FMN1, SH3BP5, TRAF4, EXOC4, TMUB1, PAK1, VGLL3,
PNPLA2, ANGPTL6, PSTPIP1, CENPS, ALDH3A1, CNPPD1, DUSP28, DPCD, PTPA, PPP1R27, ZNF761, ARHGAP35, MEF2D, COMMD6, EPHA2, C1orf198, GNG4, FBN1, APBA1, LRBA, EGR1, FAM120C, PADI3, ISG20, PLXNA2,
CDIP1, LYRM9, INTS8, FITM1, CAP2, MALAT1, TMOD3, PPP1R12B, CHPF, KANSL1L, BICD2, SEMA4C, CIROZ, EDF1, KMT2E, ZC3H6, ABCB10, ALDOA, IGDCC4, YPEL3, NEK7, RXYLT1, TNIP2, ERLN, AJUBA,
AHCTF1, PRICKLE1, MUSK, CKM, HSP90AB1, MRPL42, SCRT1, LMNB1, GGCX, LRRC58, CCT4, TRIQK, MUM1, PDE6G, ENTPD7, EIF5B, TRIM33, OLA1, CKLF, SEMA6D, NUP210, ANKRA2, WNT10B, INF2, H2BC21,
ECHDC1, CD47, SPMIP10, RMC1, AIF1L, EML1, LSMEM1, ZMAT3, NR2C2, PRRT4, TNP2, RHEB, SYNPO2L, TPMT, CCDC134, CERS1, TMEM210, NFIB, SLC9A2, SOST, PODXL, WNT7B, FBXW7, MYCBP, EIF4G2,
LDHA, SCT, RBBP7, DOCK5, SCN5A, PYGM, BCOR, ARNT, FLNC, MIR21, VAMP4, MIR671, EEF2, LRRC73, HAS2, DNAJB14, PKM, NBEA, KRTAP9-9, SMARCD3, WDSUB1, STMN4, MIR425, RFK, DENND2A,
EXOC5, TRIM27, KRTAP5-1, DNAJC21, PTP4A2, NAPB, PIM3, EZR, DACT2, TRIM26, DIRAS2, UBL3, MYOM3, ANKRD28, CCNG2, MACIR, TMCC2, DCAF13, ACOT12, SMIM1, NDUFAB1, VPS37C, CDH2, CEP63, GARS1,
ATP2A3, KLF4, FABP5, PRPF8, TRIM55, AXL, TFG, CCSAP, PPIA, FABP3, BGN, DNAL4, BIN2, EPB41L4B, FAM193A, NUAK1, RANBP1, PPP1R3F, ABCC1, STARD13, ADAM12, KLF13, TBL2, ACTN2, KLHL40,
NRP2, TMC7, CBARP, NKAIN2, ZBTB41, MPDZ, PRKDC, NFIL3, EDEM3, PDE5A, DYNLT4, ORC5, USP31, TMEM234, FOXN1, B4GALT7, ARMCX2, SLC25A29, DCAF5, DDI2, PTPN12, ACADS, TTYH2, PENK, FERRY3,
COXFA4, CCNL1, SAC3D1, TAGLN2, RHOG, ADAMTSL3, SGCB, FBXO28, BEX1, SEPTIN11, CHN1, CDC7, LAPTM4B, CTDSP2, TK1, ROCK2, CILK1, ZNF516, CMBL, BCL2L12, NPEPL1, FRMD5, KIF13B, INKA2, RETREG1,
CDK8, SORCS2, MIEF2, LRRC1, CZIB, GDPGP1, BAIAP2L1, RAB43, TARS3, TOP3B, MIR339, EIF1B, NOB1, ARL5A, RBPJ, VPS33A, MYH10, RHOF, DAZAP1, PGLS, WNT9A, NOCT, CDC25B, DAP, GCN1,
MED27, PLEKHH3, PPARGC1A, MYDGF, ZFYVE21, SLC35D1, RAMP2, PLEKHA7, VASP, METTL9, NAMPT, PTGIR, UBTD2, PGM2L1, MARCKSL1, USPL1, TTC7A, MUS81, PPP1R14B, TNS2, REM1, KLF11, DOCK8, AK3, TONSL,
MAN2C1, IST1, NHLRC4, MIF4GD, NKAPD1, CD164, GAB2, DENND6A, PLIN5, DNAAF11, NFATC2, SLC25A33, SPATA1, RAB10, EEF1A1, LSM14A, UBFD1, NEXN, RNF14, RARA, GALNTL5, JOSD2, TMEM147, NECTIN2, TANGO2,
PNMA8B, DHRS1, TMEM117, ADAMTS6, TLNRD1, SOCS1, PKN1, LMOD1, PATL1, BST2, NEAT1, TMEM116, KDM1B, GET3, EAF1, NPEPPS, COIL, AFF1, CISD2, SLC7A1, SIRT1, RPL13A, TRAK2, ARF6, TMEM182,
FNDC3A, OPTN, ZNG1A, TANC1, SMAP2, PBX3, TTLL5, MTNR1A, PGAM5, ENHO, TAPBP, REV1, VAV2, TBL1X, CDRT4, JPT1, PGPEP1L, MYC, FAHD1, EPM2AIP1, NR4A2, NAT9, RRM2, PLD1, LTBR,
NSMCE4A, DNASE1L3, UBAP2, SLC26A6, TAF3, SULT2B1, RP9, ZNHIT2, DAGLA, SYNGR2, PMEPA1, GSTP1, BCL2L11, DHRS4, ZHX3, LONRF1, FKBP2, ALDH3B2, ADGRL3, DESI2, NFYC, MEGF10, MIR761, ATP2B1, SNX17,
VMA21, TIGAR, TRIM28, MIR22, ABRACL, RGMA, GIT2, GTPBP6, TNFSF9, COG3, PXK, BID, GSN, RFX7, RSF1, SH2B3, TUBB2A, NAA16, CRADD, DDHD1, KRTAP4-6, B3GNT9, COL5A2, PLSCR2, DUSP4,
BTG2, VAMP8, WWTR1, TRIO, PLA2G2E, AGRN, TTF1, ZNHIT6, ZCCHC4, LMNTD2, MYORG, NHSL3, CHRD, PIGQ, APOBEC2, ANO8, ZFAND5, LTO1, DYNC1LI2, TRPS1, DYRK2, PER1, AKIRIN1, GEM, BRD1,
ECT2, CHCHD3, NDUFV2, KMT2A, FUT1, TTPAL, TBC1D24, GRB2, LTBP3, ERO1A, MMAA, TMEM126B, SCCPDH, BCL6, MAGI3, NAA60, CYP46A1, TAMM41, ALG6, NUDCD1, TCAP, ARHGEF28, SNORD99, OSBPL11, TFB2M,
REX1BD, SLC6A6, ING3, CCNL2, TUBA1A, TP53INP2, UACA, ARL5B, MAPK7, RNPEP, TPRG1L, ADD1, ETS1, GIT1, USP15, SMAD7, STX11, RPS8, OTUD3, ATP2A1, SLC44A1, LMCD1, FLVCR1, CDK20, COBL,
MCM2, JSRP1, SUN1, ZCCHC14, MAML1, SCARF2, ILKAP, C15orf61, MPPE1, SLC29A1, CA7, ADAMTS5, ELMO3, ISCU, NUDT9, ATP6V1G1, KAT6A, PKDCC, AKR1B10, SURF6, GRHL3, TIAL1, ABCA2, LPCAT3, JPH2,
MXRA8, ACTA2, ZBTB14, LHFPL6, RUVBL2, IL10RB, SYTL1, ROBO2, CDC50A, ATXN7L3, ATP5ME, PALM3, VAMP1, PPP1R13B, COQ5, RRAGC, SEC14L1, CDK11B, ANKLE2, EXT1, TRAF6, OGFOD3, ZDHHC24, KIF19, PHACTR4,
GTF2I, MAP2K3, TSPAN3, TNFRSF11B, GLCCI1, PPP6R1, FIGNL1, SNIP1, TTLL11, ATE1, ANKEF1, MED13L, ATXN2L, SNAP47, MICAL2, SENP7, CARD19, MTMR1, PRSS22, XBP1, EPB41L2, STAG1, MTSS1, WWOX, LCA5L,
GAPDH, NSUN4, ZFP36L2, RHNO1, PPP2R5B, GGACT, XRCC3, CDK2AP2, RPRD2, CCDC12, RALY, ADCY9, PCBD2, MYBPH, TAPT1, SMN1, C11orf91, CAPN2, PPFIA4, TNK2, DRAXIN, HRH3, ECD, RNF111, PTPN3,
MUSTN1, CALM2, PCDH19, GYS1, CAND2, ASXL2, CLIC4, GALR3, BFSP2, INTS6, GPR176, COQ10A, C1QTNF3, YY1, ZNF282, BSG, UBC, NOTCH2, LPIN2, H2AC21, DOP1A, TYSND1, SUOX, ATL1, RALB,
TRUB1, SELENOI, VCAN, SLC2A6, NRBP2, NUDT18, ZNF667, WDR5, FKBP3, EEA1, MACROD1, OBSL1, ACBD4, RIOK2, TNNI1, SPATA6, KLF5, EXD2, TAF15, LAP3, GPX7, TALDO1, DEGS1, FUBP3, AP2A2,
DIS3L, MEDAG, MRC2, ADO, PEPD, CSTF2, CGREF1, GPR137C, SNORA31, POLG, PMEL, TIAM1, HYCC1, MMP23B, ABHD17B, CSK, KEAP1, PIGG, ZC3H12B, HOGA1, BCL2L13, MYOG, PHF23, DDX42, COX15,
MIR760, RPS6KA4, PIK3CB, MAP3K1, PINLYP, ACOX1, PAK3, ZNF280C, RNASE6, CORO6, PPP2CB, GCNT4, CTXN3, CAMSAP1, MARVELD1, NEMP1, COQ8B, MFNG, ANKRD23, SNX10, TNF, ZC3H3, WDR4, BEND6, TMED4,
CRB3, PLPP1, COG4, IL4R, MRPL15, MEF2C, CMTM5, FBXL19, ADNP, DMTF1, ATPAF2, FOXRED2, MOB3C, MTCL1, SNORD32A, MARCHF8, GMPR, RPE, RAB33B, GCA, HEY1, EPC2, CCDC9, VPS13C, SLC9A7,
TRMT2A, MCM4, DPH5, ACAD10, AP5M1, MFSD12, CKAP2, ZNF205, FBLIM1, SNX25, SHOX2, ISCA1, XTBD1, CAPZA1, SNAPC3, LGALS2, LMOD2, LGR6, GAPVD1, JAK1, POU2AF3, CTF1, SLC39A10, MYBPC1, BRAT1,
ZMYND10, RNF103, DACT1, SMAD1, LFNG, TTC9, IRAK2, ZNF592, UBA6, CRABP2, JMJD4, NCBP2, C16orf54, DNM2, TMEM250, ARID2, PIAS1, MRGPRF, ASB10, ERICH6, LDB3, GPSM1, PCBP4, TSPAN14, TMEM185B,
FRA10AC1, ARHGDIA, CADM4, CHD3, WBP2, C19orf25, NOMO1, VWA2, HOXA7, SENP6, TSPAN18, ETV5, KAT14, FGF11, SLC35D4, KIF16B, LSM2, UFM1, ATF2, PRKAA2, BACC1, CLU, RAI1, TMEM123, ARL4C,
NOD1, TTC7B, LRCH4, ARPC4, HIPK3, DEAF1, MACF1, LRP5, DHODH, EEPD1, R3HDM1, TCF7, STK17B, TMEM119, PELI2, NKIRAS1, WDR53, WAPL, STAC3, SYT17, ACSL1, HAP1, MNAT1, CDT1, CAPN7,
ABHD10, TOR1AIP2, NOP9, HSPB2, TBCC, TUBB3, C2CD5, TRAFD1, RAB44, HS2ST1, FBXO31, DCDC2C, LZTR1, ESRP2, TNFSF4, FBXL22, ZMIZ1, TMEM260, SLC38A2, MARCHF9, UPF1, MRPS28, EYA3, DAG1, HCFC2

Gene list: MYOD1
myogenic differentiation 1. This gene encodes a nuclear protein that belongs to the basic helix-loop-helix family of transcription factors and the myogenic factors subfamily. It regulates muscle cell differentiation by inducing cell cycle arrest, a prerequisite for myogenic initiation. The protein is also involved in muscle regeneration. It activates its own transcription which may stabilize commitment to myogenesis. [provided by RefSeq, Jul 2008] (NCBI Entrez Gene Database, 4654)
Link: http://www.ncbi.nlm.nih.gov/gene/4654
